# rickets

Organism: Drosophila melanogaster
Source: Alliance of Genome Resources disease annotations
Evidence codes: IEA electronic annotation

A bone remodeling disease that has material basis in impaired mineralization or calcification of bones before epiphyseal closure due to deficiency or impaired metabolism of vitamin D, phosphorus or calcium which results in softening and deformity located in bone.

Associated genes (24):
- Cyp12b2 (Cytochrome P450 12b2): implicated via orthology, IEA based on CYP27B1 (Hsa), Cyp27b1 (Mmu)
- Cyp12a4 (Cytochrome P450 12a4): implicated via orthology, IEA based on CYP27B1 (Hsa), Cyp27b1 (Mmu)
- Alp5 (Alkaline phosphatase 5): implicated via orthology, IEA based on PHO8 (Sce)
- Alp2 (Alkaline phosphatase 2): implicated via orthology, IEA based on PHO8 (Sce)
- Cyp49a1 (Cytochrome P450 49a1): implicated via orthology, IEA based on CYP27B1 (Hsa), Cyp27b1 (Mmu)
- Cyp12d1-p (Cytochrome P450 12d1 proximal): implicated via orthology, IEA based on CYP27B1 (Hsa), Cyp27b1 (Mmu)
- Cyp12d1-d (Cytochrome P450 12d1 distal): implicated via orthology, IEA based on CYP27B1 (Hsa), Cyp27b1 (Mmu)
- Hr96 (Hormone receptor-like in 96): implicated via orthology, IEA based on VDR (Hsa), Vdr (Mmu)
- Alp11 (Alkaline phosphatase 11): implicated via orthology, IEA based on PHO8 (Sce)
- Alp7 (Alkaline phosphatase 7): implicated via orthology, IEA based on PHO8 (Sce)
- phu (phurba tashi): implicated via orthology, IEA based on PHO8 (Sce)
- Alp1 (Alkaline phosphatase 1): implicated via orthology, IEA based on PHO8 (Sce)
- Alp8 (Alkaline phosphatase 8): implicated via orthology, IEA based on PHO8 (Sce)
- Cyp12c1 (Cytochrome P450 12c1): implicated via orthology, IEA based on CYP27B1 (Hsa), Cyp27b1 (Mmu)
- Alp12 (Alkaline phosphatase 12): implicated via orthology, IEA based on PHO8 (Sce)
- Cyp12e1 (Cytochrome P450 12e1): implicated via orthology, IEA based on CYP27B1 (Hsa), Cyp27b1 (Mmu)
- Cyp301a1 (Cytochrome P450 301a1): implicated via orthology, IEA based on CYP27B1 (Hsa), Cyp27b1 (Mmu)
- Cyp12a5 (Cytochrome P450 12a5): implicated via orthology, IEA based on CYP27B1 (Hsa), Cyp27b1 (Mmu)
- sad (shadow): implicated via orthology, IEA based on Cyp27b1 (Mmu)
- Alp10 (Alkaline phosphatase 10): implicated via orthology, IEA based on PHO8 (Sce)
- Alp6 (Alkaline phosphatase 6): implicated via orthology, IEA based on PHO8 (Sce)
- Alp4 (Alkaline phosphatase 4): implicated via orthology, IEA based on PHO8 (Sce)
- CG31145 (uncharacterized protein): implicated via orthology, IEA based on Fam20c (Mmu)
- Alp9 (Alkaline phosphatase 9): implicated via orthology, IEA based on PHO8 (Sce)

Further genes annotated to more specific terms (27):
ClC-c, Cyp18a1, Cyp6a13, Cyp6a14, Cyp6a16, Cyp6a17, Cyp6a18, Cyp6a19, Cyp6a20, Cyp6a23, Cyp6a8, Cyp6a9, Cyp6d2, Cyp6d4, Cyp6d5, Cyp6g1, Cyp6g2, Cyp6v1, Cyp6w1, Cyp9b1, Cyp9b2, Cyp9c1, Cyp9f2, Cyp9f3, Cyp9h1,
Nep1, Nep4

Identifier: DOID:10609
Synonyms: active rickets; rachitis; vitamin D hydroxylation-deficient rickets
Parent terms: is a bone remodeling disease; is a calcium metabolism disease; is a Metabolic Bone Diseases; is a Vitamin D Deficiency
Child terms with annotated genes: vitamin D-dependent rickets (35); osteomalacia (12); Hypophosphatemic Rickets (4)
